Transcription factor: ZNF528 (zinc finger protein 528)
Species: Homo sapiens
Database: ChEA3 tissue library, prostate
Content: genes co-expressed with the factor in samples of this tissue

Co-expressed genes (300):
ZNF606, ZNF780B, ZNF493, DPY19L3, ZKSCAN1, TXLNGY, GK5, ZNF350, ZNF233, TAB3, ZNF708, ZNF587, PCMTD1, UBN2, TTC3, ZFP14, DDX17, NKTR, ZNF587B, PIAS2, ZNF280D, GCC2, ZNF552, POU5F2, TET2,
HOOK3, ZNF814, N4BP2L2, ARID1B, MRTFB, ZNF559, ZNF841, ZNF417, ZNF559-ZNF177, ZNF431, ZNF737, AFF1, MBD5, ZNF667, ATP8A1, TNRC6B, ZNF790, ZNF470, RP11-124L9.2, INTS6, GRK3, UTRN, ZNF224, KRABD5, GOLGB1,
SHPRH, ZNF320, OGT, SMAD2, MPDZ, HLA-DQA1, BRWD1, TIGD1, PIKFYVE, BLTP1, RP11-1023L17.1, ZDHHC21, ZNF880, PHC3, FBXO25, B4GALNT2, NAIP, ZNF33B, FARP1, ZNF562, ZNF875, ZNF529, CCDC125, ZNF577, BBIP1,
SBF2, ZNF780A, ABCA5, NOPCHAP1, ARHGEF38, ZBTB20, ZNF506, FAM241A, RBM47, MPV17L, LRP2BP, ZNF226, ZNF704, USF3, ERVW-1, FGF13, PARP11, ZNF621, ALG13, INO80D, FSIP2, PBOV1, WDFY3, MAGI1, LONRF2,
TVP23C, CHD6, ZNF586, FRK, AC074141.3, RPAP2, PLEKHA5, PCCA, ZNF549, CFLAR, CLASP2, VPS13C, LPP, NOTCH2NLA, LONP2, FBXL20, SLC35A3, ZNF891, CLN5, ZNF445, RP11-226E21.4, ZNF721, PDE3B, HERC2P9, BMS1P1,
AC092881.1, TBCK, SECISBP2L, CPLANE1, ZBTB37, ZNF776, ZNF432, MTMR10, ZNF808, ZNF585A, LRRN3, TEX9, AGO3, ARFGEF3, SMG1, MED28, ADGRV1, ZNF264, PFN1P2, SMAD4, ZNF429, CFAP70, ZMAT1, ELK4, ZNF91,
KIAA0825, ZNF649, USP34, ATG2B, CTD-2245F17.3, GARRE1, PAPPA, MYO9A, MDM4, THAP6, SYNJ2BP, RGPD5, CATSPER2, ZNF33A, FAM221A, WDPCP, ARL17B, BLOC1S6, ATXN3, CSPG4P12, NPHP3, ZNF793, MIPOL1, RALGAPA1, ADAM32,
AAK1, KMT2C, ZNF26, NEDD4, CA5B, PLEKHM3, N4BP2, EFHC1, ZNF652, RGPD6, ZSCAN30, EFCAB13, FAM47E, ACADSB, SCAI, ZNF43, UNC80, EPC1, DDHD1, DENND11, LHFPL5, ZNF235, ZNF37BP, C12orf76, BRAF,
LRRC37A3, ATP11B, ZNF439, ZNF765, SMG1P1, ATP9B, ZNF677, ZNF382, COBLL1, DMXL1, NFIB, RORA, ZNF333, ICA1L, KANSL1L, ALG11, ZNF321P, AC073333.1, CCSER1, POLI, PSMD10P1, AKR1B15, ZNF283, NXNL2, SERINC5,
ZNF141, ZNF440, SFT2D2, DNAJC10, PARP8, TSHZ2, LRRTM2, SYNRG, ZNF268, ZNF568, RELCH, PCDHGA8, DOP1B, SORBS2, KPNA5, RP11-274B21.1, MKLN1, ZNF471, TMEM45A, NPIPB4, RP11-64K7.1, SPDYE16, ZNF345, SAR1B, SECISBP2,
SENP6, LRCH3, FNTA, ARHGAP12, CDKL5, ZNF84, ZNF37A, ZNF418, PPM1H, AL023806.1, ZNF519, SLC22A5, ZNF483, ENOSF1, INTU, PARD3B, PUS7L, ZNF773, MON2, KLRD1, AL354822.1, ATM, ZNF507, CBFA2T2, SMARCA2,
ABCC4, REV3L, ASTN2, PDLIM5, CFAP69, GTF2IRD2, RP11-188C12.2, EFCAB6, MSI2, SLC25A27, DNAL1, SSBP2, SPATA6L, CFAP44, C8orf34, WDR27, BIRC6, CCDC122, REL, MTRFR, RFX3, NHLRC2, ZNF160, ORC4, CC2D2A
